# RPL1A

Organism: Saccharomyces cerevisiae
Source: YeastEnrichr library PPI Hubs BioGRID 2018
Set type: interaction partners of the named gene

Genes (96):
APM1, ARX1, ASC1, BFR1, BRE5, CHS5, CIC1, CMR1, CTK1, DCP1, DCP2, DHH1, GCN5, GIS2, HAS1, HOS3, HSP82, IDP1, IMD3, IMD4, IXR1, KRE33, LAS1, LOC1, LSG1,
LSM1, LSM5, MAE1, MAK21, MAK5, MIS1, MMS22, MRT4, MTR4, NAP1, NMD3, NOC4, NOP1, NOP13, NOP15, NOP58, NOP7, NSA1, ORC1, PUF2, PUF3, PUF6, PWP2, RIX1, RKM5,
RKR1, RLI1, RLP7, RPB3, RPF2, RPL10, RPL16A, RPL40A, RPP0, RRP12, RRP17, RRP5, RTK1, RVB1, RVB2, SBP1, SCP160, SDA1, SGF29, SGF73, SLH1, SNF1, SPB4, SPT16, SRO9,
SRP54, SSA1, SSB2, SSF1, STE12, SUS1, TAF12, TAF5, TAF6, TAF9, TCB3, TEF1, TMA108, TMA46, TOM1, UBC, UBP3, ULP1, URA7, UTP15, VAM6
